Organism: Danio rerio
Source: Alliance of Genome Resources disease annotations
Evidence codes: IEA electronic annotation

Associated genes (2):
- cyld (CYLD lysine 63 deubiquitinase): implicated via orthology, IEA based on CYLD (Hsa)
- cyld2 (cylindromatosis (turban tumor syndrome) 2): implicated via orthology, IEA based on CYLD (Hsa)

Disease: multiple familial trichoepithelioma 1
A facial dermatosis that has material basis in heterozygous mutation in the CYLD gene on chromosome 16q12.
Identifier: DOID:0061187
Synonyms: Brooke-Fordyce trichoepitheliomas; EAC; epithelioma adenoides cysticum of Brooke; hereditary multiple benign cystic epithelioma; MFT1
Parent terms: is a autosomal dominant disease; is a facial dermatosis
